# Abnormal Renal Reabsorption MP:0010107

Organism: Mus musculus
Source: Enrichr library MGI Mammalian Phenotype Level 4 2024
Set type: genes associated with a phenotype
Resource: http://www.informatics.jax.org/

Genes (17):
Slc4a4, Kirrel1, Slc6a18, Cldn4, Cldn2, Slc13a1, Slc2a9, Slc9a3, Nphs1, Slc15a2, Whamm, Slc12a1, Slc4a9, Slc22a5, Nos1, Cldn16, Slc22a12
